negative regulation of developmental growth
Homo sapiens, Harmonizome dataset GO Biological Process Annotations 2015

Any process that stops, prevents, or reduces the frequency, rate or extent of developmental growth. (Gene Ontology, GO_0048640)

Link: http://amigo.geneontology.org/amigo/term/GO:0048640
Set type: biological process

Genes (69):
CDK5, STK3, SLIT1, PLXNA3, LMTK1, FXN, GSK3A, LGMN, SEMA3F, ARHGAP4, BMP4, WWC3, STC2, WNT5A, ADRB3, PI16, SPP1, SFRP2, FGF13, BBS2, SFRP1, MEN1, CDK5R1, ADRB1, CDKL3,
ULK2, ADRB2, DRAXIN, MT3, HDAC2, CAV3, RNF6, PLAC8, SEMA3A, ULK1, SAV1, ATXN2, WNT3, MSTN, TCF7L2, NOG, NTN1, WWC1, SLIT2, SPART, TGFBR2, SEMA4F, NKD1, GAL, SFRP5,
FGFR3, GJA1, TP73, RAI1, RTN4, STK4, NRP1, DCC, WNT3A, TNR, RBP4, WWC2, SLC6A4, TBX5, ANKRD26, PTCH1, PTK2, SEMA5A, PTEN
